Organism: Homo sapiens
Source: GTRD 20.06 (part 1 of 9)
Method: at least one ChIP-seq meta-cluster of the factor in the promoter, -1000 to +100 bp from the transcription start site

Bound genes (22799):
SLC25A23, AC114776.1, SLC25A5, FXYD5, RBBP8, COL4A4, ENSG00000240050, HPS4, AL136526.1, BTN2A3P, RPL36AL, TRAPPC10, FZD1, ANKRD62P1, ZNF284, TRIM16, CDC42EP5, SH3GLB2, MIR145, TERT, AK4, ALDH1B1, YRDCP1, RHOA, HOXA7,
PRSS23, CNNM4, TMEM255B, P2RX5-TAX1BP3, PTPN1, ENSG00000250654, ENSG00000249623, TSLIG3B, ENSG00000250115, PDZD2, RN7SKP241, C19orf12, GAB2, MIR378D2HG, KCNB1, CCNG2, ENSG00000250613, AKT1S1, ENSG00000263809, ISG20L2, SLC26A4, LOC105373418, AHCYL2, FAM237B, DUX4L18,
MIR548V, QRSL1P3, RN7SKP119, EIF5B, ENSG00000259564, HCN2, PDZD4, ENSG00000257489, ENSG00000228683, ENSG00000280138, ENSG00000203706, ENSG00000225513, ANGPT1, GSTCD, COQ8A, DIPK1A, AC105137.2, CTIF, MSL2, NOXO1, SOCS6, MKRN1, SHOC2, ZNF675, MIR7153,
DOK6, LOC124900192, ENSG00000225155, SERTAD3, APTR, AC093702.1, DPM2, GSTM4, ZFP91, SPATA22, FAR2P2, ENSG00000271483, NDUFB9, ZBTB12, AKR1B1, H2BW2, FBXO44, ENSG00000245156, ZNF594-DT, AEBP2, POLM, ANKRD35, MIR378B, LINC01535, PRDM8-AS1,
CDK3, NUDT17, DTWD2, LINC02764, LINC01864, ZHX1-C8orf76, ATP5MC1, LOC124900542, UTP15, GRAMD2B, ENSG00000283117, PAQR5, PANK1, SAP30BP-AS1, KANTR, RNVU1-21, PPP1R26, BMP3, AL137003.2, INCA1, ZNF613, RILPL1, HSDL2, RNA5SP74, LIN28B,
ENSG00000257507, SHANK1, GOLGA6L7, RAB19, AC012358.3, ENSG00000267383, FAM111A, TIMM8B, PLA2G6, S100A15A, LGALS8-AS1, PAPPA2, ZMYND19, AC011815.1, RPN1, RNF103-CHMP3, ENSG00000247699, ITGB8, PLD3, MCOLN1, CCDC14, AL359710.1, SPHK2, ENSG00000229435, YTHDC2,
AP3B2, CENPM, NTMT1, ENSG00000279029, TYW1, FAM171A2, SAP30L, AC104985.1, SLC26A7, SMAD6, CFDP1, SNORD49A, ENSG00000261886, PRDM10-DT, NPIPB2, CSF3, ELMOD2, ODAD1, UGT1A7, RIBC1, CRHBP, ENSG00000271874, SH2D6, JAG2, ZSCAN26,
HCG27, URAHP, LCE2C, SPTA1, RARG, HSBP1, CHRNA3, MX2, PEX19, IL1A, RNVU1-23, LDHA, ABCC5-AS1, WWP2, MAT2A, CBLL1, THUMPD3-AS1, BNIPL, N4BP2, ILDR2, SLF2, AL359397.2, GADD45G, LINC02521, UBC,
LOC124900364, GHR, STAG3L1, CCDC149, SLC7A2, FASTKD3, IGSF11, DNAI7, ZFYVE21, PET100, DNAAF10, BAHCC1, KBTBD6-DT, GOPC, ENSG00000253912, ENSG00000244153, JAG1, RNY3, BCL2L13, MRPS11, DNAJB9, HAGLR, SLC15A4, RPL21, ENSG00000231933,
MT1A, TMEM132B, ENSG00000237298, LOC100507562, METTL17, STX1A, RBM14-RBM4, TMEM258, TFAP2A, ZNF281, ENSG00000184523, ZNF134, ENSG00000255226, NMI, MIR212, MNT, HERC4, BFSP1, LRRC14, ENSG00000226363, ENSG00000270166, ENSG00000199640, BOD1L1, PHLDB1, ENSG00000260828,
SRP72, ZNF575, CFAP57, MED4, LINC01635, CDC42SE1, MBD5, FSD1L, SRP68P1, GREM1, LINC01929, LASP1, CIAPIN1, AP4M1, GNG10, TLX1NB, ENSG00000219273, XKRX, SLC45A4, AF279873.3, ALG14, CASS4, ALG9, ENSG00000279122, BECN1,
ANO4, C4orf33, AC100821.2, AC122710.2, AC080013.5, DIP2A, ENSG00000279852, AC138393.3, ENSG00000280148, H4C4, CREB3L4, SEMA7A, COL15A1, GNA15-DT, MYO15B, ARHGAP36, TMEM229A, PPP1R3E, AKNA, LIMK1, PABIR2, ENSG00000258743, VWA2, EHD3, MRPS16,
GTF2E2, EXOSC8, ENSG00000263146, AF107885.2, DNAAF5, NOTCH2NLA, COPZ1, HEATR1, CCDC25, ESRP1, MIR4427, CALHM6, SDHAF3, RPL29P34, MYL6, ADAMTS6, TEKT4P3, SNX9-AS1, ATXN7, LINC01872, AL078581.4, ENSG00000261759, TNFAIP3, CATIP-AS1, FLYWCH1-AS1,
ENSG00000274396, ENSG00000261259, GBP4, LINC02367, FITM2, MIR6853, PPA1, GET3, RAD52, ENSG00000229511, PLEKHB2, ENSG00000263781, VPS41, ANKRD10, C2CD2, URGCP, PSMD3, PSMB5, ENSG00000253429, ETFRF1, VRK1, AC092468.1, AC123595.2, LSM3, ENSG00000259275,
EPHX1, NAV3, AL596188.1, MIR548AO, RBM39, FAM90A24, RNF187, AC074286.1, LOC100652967, CILP2, ADGRB3, LAIR1, TLCD1, STX16-NPEPL1, NKAIN1, ZNF664, KDELR1, ENSG00000254183, AL139161.1, PTPN3, ARGLU1, BX255925.1, C3, AL136376.1, ZNF517,
NPSR1-AS1, DCAF4, ENSG00000213355, RSAD1, LMBR1L, SMIM10L2A, SLC6A12, AC126177.3, ZDHHC4, TIGD1, BANF1, SLC38A2, CCNJ, ONECUT1, HYPK, SYNJ1, ZSWIM8, PWWP2B, ENSG00000250825, SDHA, ENSG00000253639, PDGFRB, ENSG00000270200, C12orf57, PDZRN4,
ENSG00000236890, LOC100128052, IGLVV-58, PTPN9, INSM2, PIK3C3, MCM3AP, ZNHIT2, GRAMD1B, LOC124904522, KLHL18, AC068724.1, DNAJC17, ENSG00000233514, GDA, OSR1, MED10, THAP8, PIGZ, FBXO5, EXOC5, B4GALT2, MCM8-AS1, DSCR8, AC010913.1,
MMS22L, BRD3, RASSF3, RNF135, TM7SF2, MIR3189, RUSF1-DT, TCHP, AP3S1, HLTF-AS1, PAX8-AS1, LINC01322, ANGEL1, ENSG00000229814, PCNX3, HRC, FAM229B, LOC124900453, JAML, NEO1, STK31, SCCPDH, NAA15, KCNQ4, ENSG00000231471,
UBE2Q2P12, ENSG00000267477, ADGRF5, VAX1, CTNNBL1, ENSG00000280270, MIR1205, ACOX1, AC022034.4, AC074212.1, PLEKHG2, MAD1L1, EMSY-DT, ZC3H12D, NRAV, RPS6KA4, MYO1E, PPP1R7, ENSG00000227994, PRKCB, AC091152.2, DRC3, MIR9-3HG, DLEC1, AL596094.1,
ENSG00000241211, P4HTM, PPP1R1A, SETDB2, LOC100421330, THSD4, COQ5, ENSG00000231082, ENSG00000279363, RNF7, ENSG00000224666, SEMA3C, TACR2, GKAP1, EPHB2, TRMT10C, RNU6-343P, LINC01833, TRIM32, TRIM56, ANKRD20A11P, STX5-DT, RPF1, HCK, DUS4L,
PPM1N, AC012508.2, ENSG00000249744, FOXD1, ATPAF1, TRIM29, ENSG00000229862, LOC100288510, UBXN4, ENSG00000241146, ENSG00000251026, AC073333.1, ANXA2R-AS1, SMPD4P1, RGP1, AL512625.2, KEL, PIEZO1, MTATP6P16, AHRR, GPRASP3, EEIG1, IGHV3-65, ZNF365, COCH,
SCARNA7, FOXD2-AS1, ENSG00000249330, RNU1-8P, CCZ1P1, ZNF217, ACR, SNORA79B, ZNF585A, PAX5, ENSG00000226034, ENSG00000213080, MIR7-3, NCOA4, DDB1, ENSG00000149443, AC073429.2, MIR4479, DOT1L, THEM4, ATP6V0D1-DT, EMID1, SH3BP5L, ENSG00000268186, PCDHGC4,
TM4SF1, TRGV3, SLC49A4, CCNO-DT, FTH1P22, SERHL, LUCAT1, VAV2, CLINT1, EXOC8, ENSG00000226557, CSTF2, SETBP1, MYRF, PDE2A, PANK1-AS1, ARID1A, TRAJ17, SCD, TMTC4, LINC00240, DACT2, ADAMTS3, MIR4483, SP1,
ENSG00000270504, AC020891.3, AC005597.1, RORC, SNHG5, ENSG00000270287, NECAB1, SLC18B1, ENSG00000249287, AC008572.1, AC003991.1, H2AX, PRSS22, ARL16, DCLK1, ENSG00000227907, ENSG00000216657, LOC100418888, RAB5B, ENSG00000250711, POLR1B, MST1L, PCID2, ENSG00000233008, ENSG00000277524,
ACADSB, YAE1-DT, NDUFS5, DNASE2, MED8, NECAP2, ENSG00000270578, GOT2, RNU2-2, ENSG00000273596, AC139530.1, TRAJ7, GLOD5, AL138916.1, NFKBIZ, FGF18, LCDR, IGF2, GNB4, GYS1, NIT1, BARX2, ZDHHC11, JAKMIP1, MMUT,
OSBPL6, RRAS2, ENSG00000272346, CCDC39-AS1, CENPQ, LCP1, BRPF1, PRKRIP1, LIPT2-AS1, BRINP3-DT, LINC01126, RNPEPL1, IRF9, FGF12-AS1, SLC45A2, CENPT, ENSG00000166272, CDKAL1, RDH10, LOC124900414, VLDLR, RNFT1, ENSG00000249599, MSI1, AC138466.1,
ENSG00000236818, RBMS3, LOC112268032, GFAP, ENSG00000249301, ENSG00000215464, AC244517.9, ERBB3, MYO18A, PMS2CL, LINC00303, CRACD, LOC124905951, ENSG00000230992, PIGH, MYL4, RASSF1, NUDT11, NCAPG2, JARID2, HMG20A, CAMK2B, PCDHB2, CYTH4, EXPH5,
NORAD, LINC00471, WIPF1, C19orf53, DIAPH1-AS1, NOSTRIN, PPP1R35-AS1, ANKRD24, ENSG00000267046, DLX5, NIPAL1, FBXO41, PCLO, ZNF544, PCDHGA6, ENSG00000213172, DNAH11, SCAMP2, ZNF487, AL359182.1, LOC105376944, LOC124900410, ENSG00000270714, CATSPERD, PVT1,
ENSG00000227706, RNU6-1251P, SIX4, ELAVL2, ENSG00000245958, ENSG00000231916, ENSG00000279340, CDR2L, CLEC3A, ENSG00000279923, RN7SKP114, MRPL18, MPO, ADAD2, ADAM28, ZBTB20, UMODL1-AS1, GPR137C, NFIL3, SOX17, POLD1, PDCD2L, MIB2, AC118755.2, ENSG00000230929,
AC073094.1, MCCD1, KRABD2, KLHL3, ALG13, MSH6, SMKR1, PLEKHA3, FHAD1, ANAPC1, PTPN22, FAR2, AP003419.3, RN7SKP299, CDK14, FAM110B, APOBEC3B, ZNF573, MVB12A, KIF3A, MCTS1, LAMA3, PES1, AC015849.2, CMIP,
HTR1D, IGLVIV-53, MRPL21, MKNK1-AS1, LINC01968, CEP170, AC092120.1, KBTBD3, LOC104613533, ENSG00000233278, SEC61B, ENSG00000224948, AP1S3, C1RL, H4C2, PRKCSH, CHMP1A, CCDC9, G0S2, TENT4B, ENSG00000256632, BAZ1A-AS1, LRRC36, RSL1D1, OGDH,
C11orf96, RD3L, LZTFL1, BUD13, GNAI1, DCUN1D4, MBD3, AL031598.1, ADGB, H2AZ2, RPS28, RN7SL630P, LYZ, CTAGE3P, TSPAN7, ENSG00000272931, RSPH1-DT, PRR11, TAP2, ATG4C, LINGO1, ENPP2, ADSS1, RPL36A, SLC30A3,
MAPK8IP3, AC025437.4, PTH2, ENSG00000260851, ENSG00000233691, LINC01972, TMEM114, ENSG00000260342, TFAP4, ENSG00000201423, IGFBP7, CD82, AC008443.3, LMX1A, LGR6, NUDT2, TGFA, FOXN3-AS2, GATA1, LEPR, NAAA, SNX3, KCTD21-AS1, CDCA5, DMBX1,
RDH14, UNC5C, CDH10, ZNF480, ENSG00000239323, ZNF212, RBFOX1, LOC105372705, AP000757.2, ENSG00000258924, NUPR1, ZNF300, RN7SL391P, ENSG00000250159, TSPAN1, PROK2, EMC8, ENSG00000272734, CDV3, RUVBL1-AS1, AC068205.2, HMOX1, RLF, AC142472.1, WDR48,
PNMA8B, TAF1D, RNA5SP236, RPL13AP17, TAMALIN, ENSG00000227001, H2BC8, LINC00645, AC087752.3, MCU, MOCOS, LINC01506, AC084018.1, MAP3K9, IL19, ANKDD1A, NRG3, MBNL3, DARS1, KLF2P2, RPL38, ENSG00000236616, MIR191, LMF1, CLGN,
TDP2, RPL22L1, TAS2R4, LEMD3, EXOSC2, ENSG00000229590, CCDC88B, PNLIPRP1, SERPINE3, BTBD2, ACTN1, SLC41A2, RNU6-1234P, LINC01782, LINC01255, CCT6B, FAM20C, PPAT, ENSG00000244604, ENSG00000264714, EXD3, CAPN9-AS1, IZUMO4, DNAJC28, ENSG00000272057,
HSD17B14, CFTR, TUFT1, HNRNPKP1, AP004609.3, ZBTB7B, CHMP6, STK17A, SAMD4B, AC005972.1, AL133163.2, FHL1, ENSG00000254442, ZFAND6, ENSG00000267415, N4BP2L2, ACADL, AC011525.1, ENSG00000235013, SPECC1-DT, FAM120B, POT1, WDSUB1, GPR146, SCN2B,
PTPA, DIRAS1, DET1, ATP6V1C1, NUP62CL, LAD1, ECHDC2, ZNF81, LOC100967223, CLTB, NDP-AS1, ZNF233, DIPK1C, EHBP1-AS1, DDAH2, ZNF438, TTLL4, BCRP2, AC093627.1, ASB11, KLB, ENSG00000236405, ENSG00000250517, SAT1, ENSG00000227175,
CCDC186, ENSG00000259467, RNA5SP357, POR, CLEC2D, LOC124904686, AGL, H2AC16, UBL4B, NOTCH1, HSPA13, ACBD5, RPL12P6, ENSG00000259280, PRPS2, MIR4708, AL732314.6, NLGN1, CD44-DT, C2CD5, ENSG00000259717, GAS2L1, AL136369.2, ENSG00000205056, SCG2,
ENSG00000254706, ZC3H7B, HLA-H, DCAF10, PRKD1, MIR190A, BRDT, IL9R, ZNF611, RNA5SP481, SLA, CLDN6, ENSG00000235062, RBM12B, ZNF793, RPL7AP3, ENSG00000242242, NBPF14, POU5F1, SDCCAG8, STOML1, KDM2A, NUDT6, ENSG00000232162, AC015660.3,
ENSG00000278949, ENSG00000230571, MAP4K3, AL162171.1, ENSG00000270917, PCOLCE-AS1, RNU6-905P, LOC124900824, TMOD2, ENSG00000256591, AC026191.1, SLC25A14, OTOP2, ENSG00000253582, AL161772.1, TBX18, NPY1R, SLC31A1, RNU6-778P, SOCS5P3, DPH7, ENSG00000229498, SIRPB3P, AL121790.2, PAQR8,
CPSF4, ENSG00000247570, FUCA2, RPL18, ENSG00000270702, PIWIL4, ENSG00000257296, SDR16C5, PPP1R14B, RAX, AC007881.3, ORMDL3, C1orf53, FGF13, AFDN, AC092944.1, LINC02104, ENSG00000206145, RNVU1-15, AC093503.1, ENSG00000241627, MIEN1, ENSG00000229999, RN7SL598P, ENSG00000251062,
TAGLN2, RTN1, ABCA3, ENSG00000246889, MFN1, TMEM223, NFATC1, HSF2BP, AC011445.1, TUBB6, DBI, ENSG00000256377, AC019257.2, HNRNPF, MDC1-AS1, TNFRSF17, FOXRED2, SLC34A2, ENSG00000279410, MIR615, PLD6, PRKAR1B, PABIR3, CTB-30L5.1, JPT1,
KLC4, ENSG00000141858, HNRNPUL2, CUX1, ELF1, LAMB2, LACTB, ENSG00000271714, H3-3B, PIR, KIAA0319L, WAPL, ENSG00000280247, TCEAL1, SYCE3, P4HA2, AC016738.1, EPB41L3, ENSG00000250900, ENSG00000228782, SUB1, ARFGEF1, ZMYND10, VPS4A, AC073842.2,
ENSG00000280380, TPD52L1, SBNO1-AS1, ENSG00000224861, MIR8089, ENSG00000263017, UGT8, SPRTN, CHST13, FUT8, ENSG00000233170, AL353593.1, LINC02751, LINC02015, ACOXL-AS1, ENSG00000283445, ENSG00000215177, PAK3, FAM13C, TMOD3, HSPBP1, DUSP10, GCFC2, TNNT2, LOC101927687,
RPS6KA2, BCAS3, ENSG00000261471, RNF114, TENT5C-DT, HMGA1, SPAG5, LINC00904, TCEAL4, IFT140, FGR, AUNIP, ENSG00000249743, LINC01569, PPP2R5B, ITGA4, CAPRIN1, KANSL1L, ENSG00000233547, MTRF1, OXSR1, GTF2I, OPN3, CILK1, RANBP17,
MYOF, DSCAML1, B4GALT6, HEATR5A, ENSG00000248668, TMED3, PRRT1, LOC124900481, ENSG00000265179, CHST4, ACTR1B, MLF1-DT, ZNF594, JAKMIP1-DT, SLC9A5, GAD2, AAGAB, RNA5SP472, ARHGAP25, TARS1, FAM133GP, LOC105370947, RN7SL660P, ENSG00000229068, ENSG00000235924,
RP9P, STK11, BTN3A2, LOC124906892, GGT7, LNCATV, MAJIN, ELOVL7, ENSG00000163602, KDELR3, SHROOM1, ENSG00000253330, B4GALNT3, DECR1, C1GALT1C1, ENSG00000249249, CLSPN, PAPOLA, ZNF625, LAX1, ZNF890P, SCLY, A1BG, ENSG00000272980, PMS2P4,
OR7E23P, ENSG00000260281, RPS3AP46, TMEM263-DT, SYNE3-AS1, HOXA5, SOWAHC, RPL23, ABHD12B, MAK, FTH1P25, TLK2P1, MAK16, PIGW, SEC11C, MEOX2, LINC01331, ARL3, TMEM127, JAK1, F8, SMCR8, EXOC3L4, LINC02981, SNORA48,
ENSG00000269749, CFAP65, LINC01285, ENSG00000277188, PHYHIP, SNHG25, MIR3154, FAM185A, DNAH17, VPS35L, AL139193.1, OAS2, HELT, AC073046.1, EME2, TMEM250, ENSG00000223006, ENSG00000254348, LBX2, TDH, FNBP1L, ENSG00000226046, AC098850.2, LGALS1, ENSG00000231095,
ATAD3A, ENSG00000283189, SYMPK, SCFD1, PDLIM3, OSBP2, SIRT7, KRT8P52, CA13, ENSG00000280734, MIR6076, UBA6-DT, ALDH5A1, ENSG00000280537, TCEA1, RSPRY1, LINC01623, AC084262.1, ENSG00000235010, TBC1D30, KALRN, IBTK, GBP5, FSD1, ANXA2,
PSMB8, LAMTOR1, AP000282.1, LOC102724446, ENSG00000267150, IL1RAPL2, STAR, ADAM18, CCND2, ENSG00000242162, ENSG00000266527, COPS7A, ENSG00000225336, MAN2A2, ENSG00000237398, SINHCAF, MTND4P12, ENSG00000278957, ENSG00000204060, ENSG00000266036, ENSG00000253465, NUP54, IGFLR1, TPRG1L, FBXO7,
GPX2, HS3ST3B1, ARHGAP42, ACTN2, CLYBL-AS2, SLCO3A1, ENSG00000231404, ENSG00000279827, AC020980.1, PAGE4P1, AL162632.3, ENSG00000257954, HIKESHI, AL109945.1, SAMD14, PNN, NCK1, PRRX2, LOC124904974, SPECC1L-ADORA2A, LRPPRC, GRINA, RSPH9, ENSG00000260347, FRK,
SYT5, SMG1P5, AC027449.1, SEC61A2, BNIP3P40, NIPSNAP3B, LRRC10B, ENSG00000233733, SPCS3-AS1, CCNH, MXRA7, PEX16, AP005136.3, SSX9P, NEDD8, OR2U2P, AL353732.1, LINC02107, MIR762HG, PSD2-AS1, TIMM50, PYROXD1, MMP2, UCHL1-DT, ARL14EPP1,
ENSG00000225355, ANKRD23, RN7SKP116, TNFAIP8, TAB3, RPTOR, TMEM64, GDPD5, NFX1, LINC01291, H2AC9P, LOC124901048, AC008659.1, TLX1, HECTD3, ENSG00000266202, ENSG00000203825, AC074050.2, KANSL2, FGF10, AC114284.1, AGT, RN7SL868P, ANKRD37, ENSG00000266149,
ENSG00000265261, NEK4P2, PPP2R5E, ZRSR2, PRSS30P, LRRC46, CDH22, EPB41L1, RPL36AP41, ENSG00000224040, BRAF, YWHAH, UBA1, ENSG00000271918, DRGX, ABCA7, MIIP, AC105389.1, RNU5F-1, OPCML, ENSG00000246877, MIR4638, ACKR1, AC104564.3, ACO2,
PACS2, MRPS28, QRICH1, CRACR2A, MIR210HG, TTLL13, MEGF10, CCNG1, ENSG00000283467, NSDHL, CHCHD5, RPRM, RDXP1, ZNF808, MIR8059, AC126365.1, CENPS, AC009403.2, AC022784.6, MIR5689HG, HOXD1, SPAG17, TAFA4, EVX1, SMARCE1P3,
STYXL1, PCNA, LOC100128362, ENSG00000219790, OPA3, GINS1, RPL37A, MAP1LC3B, ARPC2, IDH3A, GLUL, CXorf38, ENSG00000268133, LFNG, AC124283.1, LONP2, LINC00910, TPI1P2, SRBD1, AC112484.1, NEURL1-AS1, RPL30P9, LOC124900305, CHCHD3, AP001432.1,
IGFL4, PDE7A, RTL10, ENSG00000264193, SLC16A10, AC008443.4, RNU6-1313P, XAF1, LSM14A, YBX2, SERPINI1, DR1, RNU6ATAC, RNF214, ENSG00000257327, ENSG00000236107, ENSG00000269243, MIR3178, AC021594.1, SNRPF-DT, RPL7P60, TCERG1, TAFA2, ENSG00000258581, DST,
TGS1, CDR2, ENSG00000269110, PNRC2, RTF2, RNU6-411P, ITLN2, LINC00261, TIMM8A, LOC100419318, KYAT3, ENSG00000232983, AC007656.2, CLCN2, HRCT1, PASK, PDIA6, AC018358.1, NYNRIN, ENSG00000151327, ENSG00000253893, DYRK1A, TSFM, AC022087.1, ASPA,
TMEM120B, MIR4659A, TSC22D1-AS1, MAN1A1, SEMA3E, SPOPL, ENSG00000260352, PDXDC2P-NPIPB14P, CTCF, AC134349.1, ENSG00000283138, AC092667.1, SBF2-AS1, ENSG00000236751, CCT7P1, ZNF337, SPATA2L, ITGA1, AGAP1P2, LPGAT1, ENSG00000232925, TMEM65, TICAM2, GRIP2, GAS6-DT,
POU4F1, TRIM67, HLA-DOA, EFNB1, ENSG00000258675, AL365258.1, CDIPT, RNF182, ZNF106, SZRD1, MIR6802, F3, ENSG00000249898, ZNF827, ANKRD20A8P, EFL1, RN7SL188P, ENSG00000259845, TATDN3, CHN1, INPP5J, HMGCS1, ABHD1, ENSG00000224418, RYK,
ENSG00000188185, ENSG00000218586, SPMAP2L, ZNF331, MYL2, ATP6AP1, AL133268.2, SEPSECS, APBB1, RNA5SP207, ENC1, EIF1, RHEX, TTC39C-AS1, FXYD4, FAM24B, ENSG00000228322, CLBA1, TMOD1, RASL11A, OPALIN, HMGN4, MAPK9, AC114730.1, ADAM6,
AC090518.1, EZH1, ENSG00000279992, SLC38A4, MT1H, ALKBH8, AC104184.1, MTERF3, BACH2, LINC01612, CSRNP1, ANKRD31, ZNF791, AL512310.9, CTCFL, PPP2CB, POLD3, MEX3C, ENSG00000282907, HES7, YTHDF1, MIR4421, ENSG00000277809, ITM2C, PELI1,
TFGP1, SLAIN1, CDH17, CUTA, ENSG00000279257, ELOVL3, AK2, ENSG00000235035, ENSG00000264545, KRT27, ENSG00000226186, Z94721.1, HMGN3, B3GAT3, PLEKHA1, MIR6775, U2AF1L4, UTP18, GARNL3, TXNDC9, HSPE1, C9orf40, LYPD5, ZSWIM6, EP400,
MAPKAPK2, S100A3, PDXK, RFESD, RPL19P9, SNORA24, ZPBP2, ALG10B, VPS9D1-AS1, GPN3, MIRLET7I, TBX6, RCC2P5, CBR1, ENSG00000151067, LINC01399, TUSC3, ENSG00000228522, ENSG00000266885, RPS3, UBTD2, TAF9, UXT-AS1, KILH, POLR1C,
AC114271.1, COQ7-DT, AC040170.1, ENSG00000228791, ZNF646, DDX39A, TSPAN4, LSM8, MTDHP2, AHNAK2, ENSG00000241489, CARM1, STX10, NTSR2, UBR3, YWHAEP7, MRPL12, STARD3NL, DUX4L26, ENSG00000279550, PLEC, FAABTP, AC026401.2, ADAM22, MYRFL,
SPOP, ENSG00000213204, RDH8, AC005736.2, MCCC1, GAREM2, NR0B2, LINC01762, FOXP1, ENSG00000245910, AC005479.1, LIPC, ENSG00000261299, TBCA, BX322559.1, TAT, LOC105377603, LINC02731, LMO4, AP001099.1, ENSG00000272692, ENSG00000260219, PEBP4, ZNF571, MYL5,
ENSG00000268582, DCTN1, MYLK3, ENSG00000233455, ADGRD1, MLXIPL, GDAP1, VINAC1P, MTCH2, ENSG00000261080, SKOR1-AS1, CKMT2, UNC119, CMC1, CCDC138, ENSG00000229349, XRCC4, SPCS1, OR7E163P, DHDH, ENSG00000187952, DPY30, RARS1, FKBP1B, KLHDC2,
GPC1, ZNF25, ESPN, ENSG00000226131, PANDAR, SLC35F5, AL359711.2, ENSG00000232063, LOC647132, MYORG, CHST12, ENSG00000243501, NR4A3, KMO, MIR4297, EML4, CNRIP1, ENSG00000226355, TBC1D22B, ZFP30, ENSG00000249740, DZIP1, KANSL1-AS1, SORBS3, ASB6,
KAT6A, APOLTP, AC016877.3, AL359878.1, TMEM198, SH3BP4, FAM180A, STT3A, TLR5, LRRC52-AS1, ENSG00000271657, ESAM-AS1, WHRN, ENSG00000228948, TSLIG3C, AC008764.6, ADORA2B, ENSG00000276087, RHAG, KIAA0319, RNU7-57P, PATL2, WDCP, DENND5B-AS1, KLF7,
ENSG00000234775, LOC124905716, LINC01665, PPT2, HILPDA-AS1, LOC101929269, CIMAP1B, LOC124901619, ENSG00000278144, PML, HAUS5, SPATA6L, MEAK7, OSBPL9, TRIM44, TBC1D2B, SPAG1, MEIS1-AS2, URB1, ACOD1, CDC45, ENSG00000260213, ENSG00000267059, BAZ2A, ENSG00000257052,
KIF4B, ENSG00000237329, RASAL3, PDK2, AC100832.2, RNA5SP333, CMAHP, LRP12, GSTA4, ENSG00000250462, MUS81, RN7SL76P, UST, GSTO2, FRYL, P2RX4, EP300-AS1, SCGB2B2, ACOT7, VAV3, GON7, SCAND1, GPX6, LOC101927259, RPS19BP1,
AL354892.1, CAMSAP2, WASF2, SH3BGRL, SPRY2, STIL, EIF2D, ENSG00000278236, RNF213, TREM1, LINC02875, MFSD12, NOA1, HDIP1, ENSG00000265690, ANKS1A, TOE1, LBX2-AS1, OR13Z3P, UBASH3B, CFAP95-DT, PDCL, SNORD65B, GGT6, BCL2L12,
ENSG00000270673, ENSG00000233073, RNU6-732P, RNU1-58P, AC008734.2, KLF17, ENSG00000237352, RLN3, ERVW-1, ENSG00000256221, TFCP2L1, AOPEP, AC069148.1, MPPED1, TRAF3IP2, SHC3, ENSG00000260572, ATP6V0A4, MIR4435-1, KIF11, MIR584, ENSG00000253535, CACNB3, PPWD1, PARP9,
ENSG00000255051, FGF2, BLOC1S4, FBXW7, AP002907.1, ZNF598, LIG3, EPM2A, AC115522.1, LOC105371062, ENSG00000237945, CCDC85C, FRMPD4, CFH, PRPH, STRN4, CALB1, CLEC18B, FAAH, LINC00659, ZNF473, TTLL12, TMEM218, RNU6-991P, ATP10D,
STX6, ENSG00000230585, ARHGAP31, AC019254.1, ZDHHC20, KDM5C, SPATA31F3, PANO1, ENSG00000278487, ENSG00000278861, GBA1, KRTAP2-3, MTERF4, CLK2, RPEP6, ENSG00000231906, SSTR2, KRT18P62, AC020922.4, RNF170, LINC02954, SLC12A9-AS1, ARNT2, RPL21P25, VPS9D1,
ST14, AL035701.1, ENSG00000239265, ENDOD1, ZFHX3-AS1, MIR5698, ENSG00000214289, AIF1, TRAPPC12, DDIT4, ENSG00000254635, SHANK2, ENSG00000265099, CDKL3, DOLK, STYK1, TAX1BP1-AS1, LOC105372295, MIR556, ZNF548, NMRAL1, HCFC2, ENSG00000273654, GPATCH8, CAVIN2,
ENSG00000231154, ENSG00000258569, COPS5, SCMH1, EXOC7, MT1X, HHEX, ENSG00000253669, AC025162.2, ENSG00000132204, ENSG00000271192, AC012615.4, AC091182.2, RBAK-RBAKDN, RNU4-66P, SECISBP2L, ATP9A, IDH1, UBAP2, AC006974.2, ENSG00000224816, DPYSL4, TRIM23, ENSG00000254670, CLDN25,
POLR2J3-UPK3BL2, AP000474.1, SOD1P3, ENSG00000240429, AC110288.1, SPTSSA, XPOTP1, LINC02985, FAM221A, AFG2B, ZDHHC7, GDI2, ENSG00000204399, RNU6-813P, MTCO1P23, RPL36P11, AC009148.1, SARDH, HAS2-AS1, LOC124902769, STAG2, SEPTIN8, GATC, POPDC2, TK2,
RAD23A, ENSG00000273957, ENSG00000258311, FAP, RPL10AP12, GOLPH3L, AC092687.2, MPHOSPH9, STIM1, EVA1A, ENSG00000258999, RPL9P24, DBNL, LOC124900476, AL137856.1, GNL3, ENSG00000272967, NUDT18, LDLRAD1, AL139099.4, SATB2-AS1, PTPRQ, LOC105370061, SNORA26, XKR9,
ENSG00000227616, ETV6, EYA1, ENSG00000259641, AL137230.1, ENSG00000214525, DNAH7, ENSG00000248275, LOC101927608, HSD11B2, AC005779.2, PNMA8A, CREB3, RNF185, YY1AP1, ENSG00000279713, MT-TG, CD151, MT1IP, ENSG00000269403, DKK1, MAMSTR, DNAH14, PITX1-AS1, MPHOSPH8,
WDR17, DAB1, AL031123.2, GHRL, MARCHF4, ENSG00000255663, FAM41C, LIG1, VN1R106P, ENSG00000205622, NEUROD1, DEPDC4, WHSC1L2P, RNF43, MALT1, THAP10, MARS1, RABGGTA, ENSG00000237987, ENSG00000280024, AL357054.3, ZNF141, MT-CYB, ENSG00000226843, ENSG00000236333,
BFSP2-AS1, RNASE12, ENSG00000248554, H3C12, RFPL2, CHROMR, SLC9A7P1, RPF2, DPY19L2, DNMBP, ENSG00000275550, CUL9, MRPS10P1, FNIP2, TREML1, FHIP1A, DKKL1, ENSG00000225978, RIPOR1, DENND1A, PSMD14, ARIH2, PATL1, PLCL2, RAB3C,
ZNF177, GPHN, ENSG00000236240, STAU2, PSME1, RSPH4A, AL355376.1, R3HCC1, SH3PXD2B, FBXO34-AS1, CCKBR, ISM2, NKAIN3, CAV2, NTRK3, C1QTNF6, ENSG00000198106, AC099343.2, RNASEK-C17orf49, TNS2, ZC3H10, NDST2, ENSG00000248461, DNAJC25-GNG10, HADHB,
RNU1-55P, AL355834.1, ENSG00000271022, ENSG00000269580, TTC23L-AS1, AF127936.1, TSC2, ENSG00000271180, ENSG00000237687, ENSG00000224584, LOC101929021, HOXA3, ENSG00000229388, ENSG00000204709, RAB18, LRRC7, THAP2, MRPS30-DT, ITGB7, C17orf75, USP12, RHBDL1, ENSG00000274293, ZNF215, MIR4634,
ENSG00000260498, RAC2, ENSG00000244627, GPR179, BBS1, AL133243.2, ENSG00000212127, AC022098.2, AC008574.1, TADA3, ENSG00000264920, CDYL, SETD9, PIGP, AC006449.6, AC007100.1, GRIN2D, MTND6P4, ENSG00000275733, SFXN5, KRT18P63, CETN3-AS1, LINC02395, DENR, ENSG00000259068,
IRF8, CD58, PARD3, CDK11A, PRPF38B, LIN7C, MGAT3, ENSG00000248290, ENSG00000233129, ATG12, RFNG, GRB7, PYY, CHST10, ENSG00000274693, KIF7, PIPOX, SGTA, LOC651644, FBXO15, ENSG00000236713, SMIM19, CASP2, CD101-AS1, MSH5-SAPCD1,
NUMBL, SEMA6C, KLF5, SP8, COLQ, ANKEF1, STRA8, DOCK7-DT, ANKRD12, PRPF6, ZNF300P1, NEDD1, ENSG00000260156, LRRC23, ENSG00000237953, PLEKHN1, ABCC3, SLC25A45, ENSG00000258570, ENSG00000238022, ATOH8, RRM2B, TRAPPC6A, MIR223HG, PGA5,
COX11, EVA1B, ERI3, ZNF34, DHFR2, TIMM10, RBM26, ZBTB33, ENSG00000240477, SESN1, RPL27AP2, ENSG00000259738, RNA5SP488, MEST, BOLA3-DT, LOC105373496, AL157871.5, AC084871.1, ENSG00000282996, AC012313.7, RPA3, ENSG00000251445, BMI1, AC139530.3, SYTL1,
PDAP1, AC093904.1, SLC12A6, ENSG00000253379, CHAC1, AC128687.2, PAIP2, ETV2, SFT2D1, TRABD2B, TENT4A, RNU6-403P, AFMID, OR7E106P, AC016737.2, WHAMM, HSPA1L, HINT3, ZNRD2, MAGEB1, ZHX2, MSMO1, RPS20P28, GATA3-AS1, BTBD9-AS1,
PPP4R2, LOC124904242, AC116312.1, ADAMTS16-DT, AC021860.1, AP3B1, PRRC2A, KLHDC1, CA4, RNMT, ENSG00000223982, AC093512.1, VPS16, ANKRD39, TMPOP2, MAGED1, ACTA2, KCNK4, AC103925.1, SMIM14-DT, NFE2, NUDT19P4, AC034195.1, DLG1-AS1, APLF,
CWF19L1, MIR6821, PLEKHF2, TRAPPC5, KISS1, LOC124901221, FNIP1, TGFBRAP1, RPS24P17, ENSG00000197536, GCGR, TRAPPC4, ENSG00000271849, HMCES, TMEM50A, AC009086.2, ENSG00000278894, VIRMA, PRELID3A, HIF1A-AS3, CCBE1, TRAV25, MCM9, CRIM1, MBOAT2,
IGDCC3, RNU5A-8P, APRT, ENSG00000186940, GBF1, BRF2, LINC01210, RPS26P48, IRF2BP2, MARCHF6, TIMM44, IDH1-AS1, LINC02482, CACNA1D, MEF2C-AS1, GGNBP2, ENSG00000235944, RPL26P33, NKX1-1, GVQW3, AC004837.3, CPEB2, ENTREP3, CFAP58, SPDEF,
COLCA1, CLUH, LOC101927572, RANBP6, B3GALT9, ENSG00000246982, BTN3A3, AGO3, ARHGAP4, ENSG00000274922, SEM1, ENSG00000181222, FOXS1, SLAIN2, CEP19, FZR1, PHOX2B-AS1, TEFM, HTR6, SLCO6A1, ENSG00000259286, TRIM2, MIR129-2, SH3BP1, SLC39A6,
POFUT1, SLC2A13, PDZD9, TUBB2B, DOK1, DLGAP1, C17orf67, RNA5SP324, IGLV3-7, TM9SF3, ATP2B1, NBPF12, PTGS1, WHR1, LINC01739, SERPINA13P, ENSG00000236408, ANAPC5, AL008723.2, UBA2, C9orf78, USP13, ADAMTS16, ATP11A, BCAR1,
LOC392196, ZBTB18, FTLP10, CIAO1, DNPEP, ENSG00000283411, ZNF787, TTBK1, AC021439.1, ADPRH, FAM218A, PTCH2, PARP4, KRT8P45, ZMAT5, FLNB, RCCD1, TFRC, ADGRV1, ZHX3, IER3, COL18A1-AS2, NCSTN, AC113398.2, RNA5SP363,
ENSG00000232098, DNAH12, RRS1, AKAP10, CAP2, PCNX4-DT, AP005436.3, ENSG00000242176, ENSG00000236208, LOC100130801, LINC00957, MIR100HG, GOLGA7, PSTPIP2, KCTD6, SDHAP2, RMI1, LOC100652758, ENSG00000259513, TRNP1, LOC645967, BAG1, H1-5, ENSG00000235988, TMEM26-AS1,
SLC22A14, CRIP3, RNF4, ENSG00000267779, RASAL2-AS1, TMED10, ST20-MTHFS, ENSG00000258446, COPS9, LOC730098, AL365181.4, PUDP, VWF, CHMP3, AC138761.2, CDCA7, RGL1, FAM53A, ZNF277, MPDU1-AS1, MTBP, ENSG00000274760, TJP1, SNORD100, AP002414.5,
CFAP20DC, NAGPA-AS1, SPIRE2, AC026367.3, PSMB3P2, RAB35-AS1, TMEM79, MIR6131, ENSG00000278334, AC005256.1, MCCC2, ADPRS, ENSG00000266865, FKBP3, GPR153, RIMS3, AC087239.1, TANC1, PARS2, MRPS33, RN7SL794P, ENSG00000277583, PMPCA, FBXL15, RPL6,
LINC01029, RN7SL782P, ZP3, UBE2D2, MIR3157, CELF2, PPIAP36, AL357127.1, RPL31, VPS13B-DT, ENSG00000253808, PSEN1, ECHDC3, GFPT1, MED28-DT, STON2, MRPL9, ENTPD3, PIP4K2B, RNU6-1050P, AP001267.2, ZNF510, ENSG00000259164, SPATC1L, KLK12

Factor: RNF2 (ring finger protein 2)
